chloride transport
Xenopus tropicalis, Gene Ontology annotations

The directed movement of chloride into, out of or within a cell, or between cells, by means of some agent such as a transporter or pore.

Identifier: GO:0006821
Parent terms: is a monoatomic anion transport; is a inorganic anion transport
Child terms with annotated genes: transepithelial chloride transport (5); chloride transmembrane transport (49)
Aspect: biological process
Evidence codes: IBA biological aspect of ancestor; IEA electronic annotation; ISS sequence or structural similarity

Genes annotated directly (3):
- slc17a7 (solute carrier family 17 (vesicular glutamate transporter), member 7): acts upstream of or within, ISS
- slc5a8 (solute carrier family 5 member 8, gene 1): acts upstream of or within, ISS
- pacc1 (proton activated chloride channel 1): acts upstream of or within, ISS

Genes annotated directly: acts upstream of or within, IEA (23):
- cftr (cystic fibrosis transmembrane conductance regulator)
- clca1 (chloride channel accessory 1 gene 1)
- clca1.2 (chloride channel accessory 1 gene 2)
- clca1.3 (chloride channel accessory 1 gene 3)
- clca2 (chloride channel accessory 2)
- clca4 (chloride channel accessory 4 gene 1)
- clcn3 (chloride channel, voltage-sensitive 3)
- clcn4 (chloride channel, voltage-sensitive 4)
- clcn5 (chloride channel, voltage-sensitive 5)
- clcn7 (chloride channel, voltage-sensitive 7)
- clcnka (chloride channel protein ClC-Ka)
- clns1a (chloride channel, nucleotide-sensitive, 1A)
- gabra1 (gamma-aminobutyric acid (GABA) A receptor, alpha 1)
- gabra2 (gamma-aminobutyric acid (GABA) A receptor, alpha 2)
- gabra5 (gamma-aminobutyric acid (GABA) A receptor, alpha 5)
- gabrd (gamma-aminobutyric acid (GABA) A receptor, delta)
- gabrg2 (gamma-aminobutyric acid (GABA) A receptor, gamma 2)
- gabrg3 (gamma-aminobutyric acid (GABA) A receptor, gamma 3)
- glra1 (glycine receptor alpha 1)
- glra2 (glycine receptor alpha 2)
- glra3 (glycine receptor alpha 3)
- glrb (glycine receptor beta)
- XB22062446 (chloride channel protein D-Like)

Genes annotated directly: acts upstream of or within, IEA | involved in, IBA (5):
- bsnd (barttin CLCNK-type chloride channel accessory beta subunit)
- clcn2 (chloride voltage-gated channel 2)
- clcnkb (chloride channel, voltage-sensitive Kb)
- clcn6 (chloride channel, voltage-sensitive 6)
- clcn1 (chloride channel, voltage-sensitive 1)

Genes annotated directly: involved in, IBA (7):
slc12a3 slc12a6 slc12a3l LOC116412401 slc12a2 slc12a1 slc12a4

Further genes annotated to more specific terms (38):
slc26a6, gabrb1, LOC100489852, slc26a11, gabrr3, gabrb2, slc26a2, ano10, LOC100490720, slc26a5, LOC105947015, ano2, gabra6, best1, slc26a10, p2ry2, slc26a4l, best2, slc26a3.2, gabra3, best3, slc26a2.2, ano6, LOC100496398, best4,
p2ry4, gabrp, slc26a4.3, slc26a7, LOC116410948, LOC100486148, gabrb3, LOC116406441, LOC101735178, ano1, slc26a3, gabrr1, slc26a1
